Organism: Homo sapiens
Source: Harmonizome dataset HMDB Metabolites of Enzymes
Set type: metabolite
Association: protein-metabolite associations by manual literature curation
Measurement: association by literature curation

Genes (34):
- CEL (carboxyl ester lipase)
- MGLL (monoglyceride lipase)
- CETP (cholesteryl ester transfer protein)
- PNLIPRP2 (pancreatic lipase related protein 2 (gene/pseudogene))
- CPT2 (carnitine palmitoyltransferase 2)
- PLB1 (phospholipase B1)
- LPL (lipoprotein lipase)
- CPT1A (carnitine palmitoyltransferase 1A)
- CD36 (CD36 molecule (CD36 blood group))
- APOE (apolipoprotein E)
- LIPC (lipase C, hepatic type)
- LIPF (lipase F, gastric type)
- LIPG (lipase G, endothelial type)
- APOA4 (apolipoprotein A4)
- MOGAT2 (monoacylglycerol O-acyltransferase 2)
- CPT1B (carnitine palmitoyltransferase 1B)
- LIPA (lipase A, lysosomal acid type)
- LIPE (lipase E, hormone sensitive type)
- APOA1 (apolipoprotein A1)
- DGAT2 (diacylglycerol O-acyltransferase 2)
- SLC27A1 (solute carrier family 27 member 1)
- APOA5 (apolipoprotein A5)
- P4HB (prolyl 4-hydroxylase subunit beta)
- MOGAT3 (monoacylglycerol O-acyltransferase 3)
- MTTP (microsomal triglyceride transfer protein)
- APOC3 (apolipoprotein C3)
- PNLIP (pancreatic lipase)
- APOB (apolipoprotein B)
- DGAT1 (diacylglycerol O-acyltransferase 1)
- MOGAT1 (monoacylglycerol O-acyltransferase 1)
- PNPLA4 (patatin like domain 4, phospholipase and triacylglycerol lipase)
- CES1 (carboxylesterase 1)
- PNLIPRP1 (pancreatic lipase related protein 1)
- PNPLA3 (patatin like domain 3, 1-acylglycerol-3-phosphate O-acyltransferase)

Set: TG(18:1(9Z)/18:2(9Z,12Z)/20:2n6)
Link: http://www.hmdb.ca/metabolites/HMDB50008
